Organism: Homo sapiens
Source: miEAA, miRPathDB GO Molecular function mature

microRNAs (157):
hsa-let-7c-5p, hsa-let-7f-2-3p, hsa-miR-101-3p, hsa-miR-106a-5p, hsa-miR-106b-5p, hsa-miR-10a-3p, hsa-miR-10b-5p, hsa-miR-1181, hsa-miR-1185-1-3p, hsa-miR-1185-2-3p, hsa-miR-1207-5p, hsa-miR-1252-5p, hsa-miR-125a-5p, hsa-miR-125b-5p, hsa-miR-126-3p, hsa-miR-1277-5p, hsa-miR-128-3p, hsa-miR-130a-3p, hsa-miR-130b-3p, hsa-miR-133b, hsa-miR-135a-5p, hsa-miR-135b-5p, hsa-miR-138-5p, hsa-miR-139-5p, hsa-miR-140-5p,
hsa-miR-142-5p, hsa-miR-144-3p, hsa-miR-145-5p, hsa-miR-149-5p, hsa-miR-155-5p, hsa-miR-15a-5p, hsa-miR-17-5p, hsa-miR-181a-5p, hsa-miR-182-5p, hsa-miR-185-5p, hsa-miR-18a-5p, hsa-miR-190a-3p, hsa-miR-191-5p, hsa-miR-195-5p, hsa-miR-196b-5p, hsa-miR-198, hsa-miR-199a-5p, hsa-miR-19a-3p, hsa-miR-19b-3p, hsa-miR-200a-3p, hsa-miR-200a-5p, hsa-miR-200b-3p, hsa-miR-200b-5p, hsa-miR-200c-3p, hsa-miR-203a-3p,
hsa-miR-204-5p, hsa-miR-205-5p, hsa-miR-206, hsa-miR-20a-5p, hsa-miR-21-5p, hsa-miR-210-3p, hsa-miR-211-5p, hsa-miR-2115-3p, hsa-miR-214-3p, hsa-miR-218-5p, hsa-miR-22-3p, hsa-miR-223-3p, hsa-miR-2277-5p, hsa-miR-23a-3p, hsa-miR-27a-3p, hsa-miR-29a-3p, hsa-miR-29b-3p, hsa-miR-29c-3p, hsa-miR-300, hsa-miR-301b-5p, hsa-miR-30b-5p, hsa-miR-30c-5p, hsa-miR-30d-5p, hsa-miR-31-5p, hsa-miR-3117-3p,
hsa-miR-3144-5p, hsa-miR-3150a-3p, hsa-miR-3175, hsa-miR-3177-3p, hsa-miR-3184-5p, hsa-miR-320c, hsa-miR-323a-3p, hsa-miR-324-5p, hsa-miR-326, hsa-miR-33a-5p, hsa-miR-33b-5p, hsa-miR-346, hsa-miR-34a-5p, hsa-miR-34c-5p, hsa-miR-3657, hsa-miR-3680-3p, hsa-miR-3683, hsa-miR-3692-3p, hsa-miR-374a-5p, hsa-miR-378a-3p, hsa-miR-381-3p, hsa-miR-410-3p, hsa-miR-423-5p, hsa-miR-424-5p, hsa-miR-429,
hsa-miR-4447, hsa-miR-4467, hsa-miR-4472, hsa-miR-449a, hsa-miR-4536-3p, hsa-miR-4652-5p, hsa-miR-4668-5p, hsa-miR-4669, hsa-miR-4708-3p, hsa-miR-4723-5p, hsa-miR-4749-3p, hsa-miR-4755-5p, hsa-miR-4763-3p, hsa-miR-485-3p, hsa-miR-491-5p, hsa-miR-497-5p, hsa-miR-5011-5p, hsa-miR-517b-3p, hsa-miR-519a-3p, hsa-miR-519b-3p, hsa-miR-519c-3p, hsa-miR-539-3p, hsa-miR-539-5p, hsa-miR-543, hsa-miR-548at-5p,
hsa-miR-548av-3p, hsa-miR-5681b, hsa-miR-582-5p, hsa-miR-605-5p, hsa-miR-6069, hsa-miR-625-5p, hsa-miR-6512-5p, hsa-miR-655-3p, hsa-miR-671-5p, hsa-miR-675-5p, hsa-miR-6763-5p, hsa-miR-6777-5p, hsa-miR-6783-5p, hsa-miR-6805-5p, hsa-miR-6810-5p, hsa-miR-6816-5p, hsa-miR-6820-5p, hsa-miR-6825-5p, hsa-miR-6832-3p, hsa-miR-6835-3p, hsa-miR-6870-5p, hsa-miR-6885-5p, hsa-miR-6889-5p, hsa-miR-708-5p, hsa-miR-7111-5p,
hsa-miR-7112-5p, hsa-miR-9-3p, hsa-miR-9-5p, hsa-miR-92a-1-5p, hsa-miR-92a-2-5p, hsa-miR-93-5p, hsa-miR-98-3p

microRNA set: transcription regulatory region sequence-specific DNA binding
